# neuron (part 1 of 8)

Organism: Caenorhabditis elegans
Source: WormBase anatomy annotations
Further genes annotated only to more specific terms: 9911

Major cell type of nervous tissue, specialized for transmission of information in the form of patterns of impulses.

Genes expressed here (1610):
- aak-2 (5'-AMP-activated protein kinase catalytic subunit alpha-2): WBPaper00041788; WBPaper00064979 | enriched, WBPaper00031532
- aakg-3: enriched, WBPaper00030839; WBPaper00042548; WBPaper00048988; 1 more
- aakg-5: WBPaper00044832
- aap-1: WBPaper00005614 | enriched, WBPaper00030839
- aat-9: partial, WBPaper00024381
- abce-1: partial, WBPaper00024370
- abtm-1: uncertain, WBPaper00038292
- abts-1: WBPaper00006525 | enriched, WBPaper00030839; WBPaper00031532; WBPaper00048988; 1 more | partial, WBPaper00025075
- abts-3: enriched, WBPaper00030839; WBPaper00031532; WBPaper00048988; 1 more | partial, WBPaper00025075
- acc-1: enriched, WBPaper00030839; WBPaper00037950; WBPaper00048988; 1 more
- acc-2 (Acetylcholine-gated chloride channel subunit acc-2): enriched, WBPaper00030839; WBPaper00031532; WBPaper00048988; 1 more
- acc-3: enriched, WBPaper00030839; WBPaper00037950; WBPaper00042548; 1 more
- acc-4: enriched, WBPaper00030839; WBPaper00031532; WBPaper00037950; 3 more
- ace-3: enriched, WBPaper00030839; WBPaper00042548; WBPaper00048988; 1 more | partial, WBPaper00027717
- ace-4: enriched, WBPaper00048988; WBPaper00062103 | partial, WBPaper00027717
- acp-2: enriched, WBPaper00030839; WBPaper00062103 | partial, WBPaper00041802
- acr-12: enriched, WBPaper00030839; WBPaper00031532; WBPaper00048988; 1 more | partial, WBPaper00024970
- acr-14: enriched, WBPaper00030839; WBPaper00037950; WBPaper00042548; 1 more | partial, WBPaper00024970
- acr-15: enriched, WBPaper00030839; WBPaper00031532; WBPaper00037950; 3 more
- acr-16 (Acetylcholine receptor subunit alpha-type acr-16): enriched, WBPaper00030839; WBPaper00031532; WBPaper00037950; 1 more | partial, WBPaper00025245
- acr-19: enriched, WBPaper00030839; WBPaper00031532; WBPaper00037950; 3 more
- acr-2: WBPaper00042164 | enriched, WBPaper00030839; WBPaper00042548; WBPaper00048988; 1 more
- acr-23: enriched, WBPaper00030839; WBPaper00031532; WBPaper00048988; 1 more
- acr-24: enriched, WBPaper00030839; WBPaper00031532; WBPaper00037950; 2 more
- acr-5: WBPaper00006525; WBPaper00006315 | enriched, WBPaper00037950; WBPaper00048988; WBPaper00062103
- acr-9: enriched, WBPaper00030839; WBPaper00031532; WBPaper00037950; 2 more
- acs-1: WBPaper00040893
- acs-19: WBPaper00048645 | partial, WBPaper00005281 | uncertain, WBPaper00005281
- acs-2: WBPaper00026800 | enriched, WBPaper00030839 | partial, WBPaper00025114
- act-2 (Actin-2): partial, WBPaper00027028
- acy-1: WBPaper00003038 | enriched, WBPaper00030839; WBPaper00031532; WBPaper00042548; 2 more
- acy-2: enriched, WBPaper00030839; WBPaper00031532; WBPaper00037950; 3 more
- adbp-1: partial, WBPaper00032169
- adh-1: WBPaper00041915
- ador-1: enriched, WBPaper00030839; WBPaper00031532; WBPaper00042548; 2 more
- aex-2 (G-protein coupled receptor aex-2): enriched, WBPaper00037950; WBPaper00042548; WBPaper00048988; 1 more
- aex-3: WBPaper00002776; WBPaper00026926 | enriched, WBPaper00030839; WBPaper00048988; WBPaper00062103
- aex-6 (small monomeric GTPase): WBPaper00027193 | enriched, WBPaper00030839; WBPaper00031532; WBPaper00037950; 2 more
- aexr-3: enriched, WBPaper00030839; WBPaper00031532; WBPaper00037950; 2 more
- agef-1 (SEC7 domain-containing protein): WBPaper00040913
- ags-3: enriched, WBPaper00030839; WBPaper00031532; WBPaper00037950; 2 more | partial, WBPaper00040078
- AH9.4 (putative G-protein coupled receptor AH9.4): enriched, WBPaper00037950; WBPaper00042548; WBPaper00048988; 1 more
- aha-1: WBPaper00004762 | enriched, WBPaper00030839; WBPaper00037950 | partial, WBPaper00030829
- ahr-1: WBPaper00006431 | enriched, WBPaper00030839; WBPaper00031532; WBPaper00037950; 2 more | partial, WBPaper00030829
- aipl-1: WBPaper00038403 | enriched, WBPaper00031532
- aipr-1: WBPaper00053330 | enriched, WBPaper00030839; WBPaper00031532
- akap-1: enriched, WBPaper00048988; WBPaper00062103 | partial, WBPaper00029254
- aldo-1: WBPaper00006525; WBPaper00038444 | enriched, WBPaper00030839; WBPaper00031532; WBPaper00048988; 1 more
- alg-1: WBPaper00065028 | enriched, WBPaper00042548; WBPaper00048988
- alg-2: WBPaper00065028
- alh-11: WBPaper00064696
- alh-9: WBPaper00064696
- alkb-8: WBPaper00040395; WBPaper00055476
- alr-1: WBPaper00005480 | enriched, WBPaper00030839; WBPaper00031532; WBPaper00048988; 1 more | partial, WBPaper00024630
- aman-1: WBPaper00006525 | enriched, WBPaper00048988
- amt-3: enriched, WBPaper00030839; WBPaper00037950; WBPaper00042548; 2 more
- anoh-2: enriched, WBPaper00030839; WBPaper00031532; WBPaper00037950; 1 more
- ant-1.1: partial, WBPaper00031899; WBPaper00033159
- apa-2: enriched, WBPaper00030839; WBPaper00031532; WBPaper00048988; 1 more
- ape-1: partial, WBPaper00036040
- apl-1: WBPaper00005281 | enriched, WBPaper00030839; WBPaper00031532; WBPaper00048988; 1 more | partial, WBPaper00029072
- apm-3: WBPaper00006525 | enriched, WBPaper00048988
- aps-2: WBPaper00004187 | enriched, WBPaper00030839; WBPaper00048988
- apt-9: enriched, WBPaper00031532; WBPaper00037950; WBPaper00048988; 1 more
- arcp-1: enriched, WBPaper00030839; WBPaper00031532; WBPaper00037950; 2 more
- arl-8: WBPaper00006525 | enriched, WBPaper00030839; WBPaper00031532 | partial, WBPaper00036285
- arrd-15: WBPaper00038444 | enriched, WBPaper00031532; WBPaper00048988; WBPaper00062103
- arrd-16 (Arrestin C-terminal-like domain-containing protein): enriched, WBPaper00030839; WBPaper00031532; WBPaper00048988; 1 more
- arrd-17: enriched, WBPaper00030839; WBPaper00031532; WBPaper00042548; 2 more
- arrd-18: enriched, WBPaper00030839; WBPaper00031532; WBPaper00037950; 2 more
- arrd-22: enriched, WBPaper00030839; WBPaper00031532; WBPaper00037950; 2 more
- arrd-26: enriched, WBPaper00030839; WBPaper00042548; WBPaper00048988; 1 more
- arrd-4: enriched, WBPaper00030839; WBPaper00031532; WBPaper00037950; 2 more
- arrd-5: enriched, WBPaper00030839; WBPaper00031532; WBPaper00037950; 2 more
- arrd-6: enriched, WBPaper00030839; WBPaper00037950; WBPaper00048988; 1 more
- asic-1: WBPaper00045291 | enriched, WBPaper00030839; WBPaper00037950; WBPaper00042548; 2 more
- ast-1: WBPaper00053860 | enriched, WBPaper00030839; WBPaper00031532; WBPaper00037950; 2 more | partial, WBPaper00027206; WBPaper00042519
- atat-2: enriched, WBPaper00030839; WBPaper00031532; WBPaper00042548; 2 more
- atf-6: WBPaper00026830 | enriched, WBPaper00030839
- atg-16.1: WBPaper00044410
- atg-16.2: WBPaper00044410
- atg-18: WBPaper00006525 | enriched, WBPaper00030839; WBPaper00031532
- atg-2: WBPaper00006525; WBPaper00049794
- atg-9: WBPaper00049794
- atln-2: enriched, WBPaper00030839; WBPaper00031532; WBPaper00037950; 2 more
- avr-14: enriched, WBPaper00030839; WBPaper00031532; WBPaper00042548; 2 more
- B0024.15: enriched, WBPaper00030839; WBPaper00031532; WBPaper00042548; 1 more
- B0207.10: enriched, WBPaper00030839; WBPaper00031532; WBPaper00037950; 1 more
- B0207.2: enriched, WBPaper00031532; WBPaper00037950; WBPaper00042548; 1 more
- B0222.1: enriched, WBPaper00030839; WBPaper00031532; WBPaper00037950; 2 more
- B0294.1: enriched, WBPaper00030839; WBPaper00031532; WBPaper00037950; 3 more
- B0336.7: WBPaper00005281 | enriched, WBPaper00030839
- B0361.4: enriched, WBPaper00030839; WBPaper00031532; WBPaper00037950; 2 more
- B0563.6: enriched, WBPaper00030839; WBPaper00031532; WBPaper00048988; 1 more
- B0563.7: enriched, WBPaper00030839; WBPaper00031532; WBPaper00048988; 1 more
- bath-42: enriched, WBPaper00031532 | partial, WBPaper00032915
- bbs-2: enriched, WBPaper00030839; WBPaper00031532; WBPaper00037950; 1 more
- bbs-5 (BBSome complex member bbs-5): enriched, WBPaper00030839; WBPaper00031532; WBPaper00037950; 1 more | partial, WBPaper00005281
- bcl-11 (C2H2-type domain-containing protein): enriched, WBPaper00042548; WBPaper00048988 | partial, WBPaper00042262 | uncertain, WBPaper00042262
- ben-1: enriched, WBPaper00030839; WBPaper00031532; WBPaper00037950; 2 more
- bkip-1: WBPaper00037877 | enriched, WBPaper00042548; WBPaper00062103
- bpl-1: enriched, WBPaper00030839; WBPaper00031532; WBPaper00037950; 2 more
- bra-1: WBPaper00004823 | enriched, WBPaper00030839; WBPaper00037950; WBPaper00062103
- bre-3: WBPaper00002318
- bug-1: enriched, WBPaper00030839; WBPaper00037950; WBPaper00042548; 2 more
- C02B8.3: enriched, WBPaper00030839; WBPaper00031532; WBPaper00037950; 2 more
- C02E7.6: WBPaper00036040
- C03B1.6: enriched, WBPaper00030839; WBPaper00031532; WBPaper00037950; 1 more
- C03H5.6: enriched, WBPaper00030839; WBPaper00037950; WBPaper00048988; 1 more
- C04E6.8 (DUF4440 domain-containing protein): enriched, WBPaper00030839; WBPaper00037950; WBPaper00048988; 1 more
- C05D12.7: enriched, WBPaper00037950; WBPaper00042548; WBPaper00048988; 1 more
- C05E11.3: enriched, WBPaper00030839; WBPaper00031532; WBPaper00037950; 2 more
- C05E11.6: enriched, WBPaper00030839; WBPaper00031532; WBPaper00037950; 1 more
- C05G5.3: enriched, WBPaper00030839; WBPaper00031532; WBPaper00037950; 2 more
- C06C3.3: enriched, WBPaper00030839; WBPaper00031532; WBPaper00037950; 2 more
- C06E7.2: enriched, WBPaper00030839; WBPaper00031532; WBPaper00037950; 2 more
- C08G5.7: enriched, WBPaper00030839; WBPaper00031532; WBPaper00037950; 3 more
- C08G9.1: enriched, WBPaper00037950; WBPaper00042548; WBPaper00048988; 1 more
- C11E4.6: WBPaper00005281 | enriched, WBPaper00048988; WBPaper00062103
- C11E4.8: enriched, WBPaper00030839; WBPaper00031532; WBPaper00037950; 2 more
- C11H1.7: enriched, WBPaper00030839; WBPaper00031532; WBPaper00037950; 1 more
- C12D5.4 (Activin_recp domain-containing protein): enriched, WBPaper00030839; WBPaper00031532; WBPaper00037950; 2 more
- C14A11.2: enriched, WBPaper00030839; WBPaper00037950; WBPaper00048988; 1 more
- C14A11.5: enriched, WBPaper00030839; WBPaper00031532; WBPaper00037950; 1 more
- C15C8.5: enriched, WBPaper00030839; WBPaper00031532; WBPaper00037950; 3 more
- C16D9.6: enriched, WBPaper00030839; WBPaper00031532; WBPaper00037950; 3 more
- C16E9.2: enriched, WBPaper00030839; WBPaper00031532; WBPaper00037950; 2 more
- C17H12.10: enriched, WBPaper00030839; WBPaper00031532; WBPaper00037950; 3 more
- C18H7.6: enriched, WBPaper00030839; WBPaper00031532; WBPaper00037950; 1 more
- C23G10.10: enriched, WBPaper00030839; WBPaper00031532; WBPaper00037950; 1 more
- C23H4.6: WBPaper00006525 | enriched, WBPaper00037950
- C24A3.2: enriched, WBPaper00030839; WBPaper00031532; WBPaper00048988; 1 more
- C25E10.11: enriched, WBPaper00030839; WBPaper00031532; WBPaper00037950; 2 more
- C26D10.6: enriched, WBPaper00030839; WBPaper00031532; WBPaper00037950; 3 more
- C29F4.3: enriched, WBPaper00030839; WBPaper00031532; WBPaper00037950; 1 more
- C29H12.6: enriched, WBPaper00030839; WBPaper00037950; WBPaper00048988; 1 more
- C30F12.3: enriched, WBPaper00030839; WBPaper00031532; WBPaper00037950; 1 more
- C31H2.3: enriched, WBPaper00030839; WBPaper00037950; WBPaper00048988; 1 more
- C33A12.4: enriched, WBPaper00030839; WBPaper00031532; WBPaper00037950; 3 more
- C33D9.6: enriched, WBPaper00030839; WBPaper00031532; WBPaper00037950; 2 more
- C34B4.3: enriched, WBPaper00030839; WBPaper00037950; WBPaper00042548; 2 more
- C35C5.10: enriched, WBPaper00037950; WBPaper00042548; WBPaper00048988; 1 more
- C35D10.12: WBPaper00006525 | enriched, WBPaper00030839; WBPaper00031532; WBPaper00037950; 3 more
- C35E7.11: enriched, WBPaper00030839; WBPaper00031532; WBPaper00037950; 2 more
- C35E7.2: enriched, WBPaper00030839; WBPaper00031532; WBPaper00048988; 1 more
- C36C5.14: partial, WBPaper00036040
- C37C3.11: enriched, WBPaper00030839; WBPaper00031532; WBPaper00037950; 3 more
- C38C3.6 (Transmembrane gamma-carboxyglutamic acid protein 1;uncharacterized protein): enriched, WBPaper00031532; WBPaper00042548; WBPaper00048988; 1 more
- C39B10.1: enriched, WBPaper00030839; WBPaper00037950; WBPaper00048988; 1 more
- C39B10.5: enriched, WBPaper00030839; WBPaper00031532; WBPaper00037950; 1 more
- C39F7.1: enriched, WBPaper00030839; WBPaper00031532; WBPaper00037950; 3 more
- C43H6.6: enriched, WBPaper00030839; WBPaper00031532; WBPaper00042548; 1 more
- C46H11.10: enriched, WBPaper00030839; WBPaper00031532; WBPaper00048988; 1 more
- C47E8.3: enriched, WBPaper00030839; WBPaper00031532; WBPaper00037950; 3 more
- C48B4.3: enriched, WBPaper00030839; WBPaper00031532; WBPaper00037950; 1 more
- C50C3.5: WBPaper00006525 | enriched, WBPaper00030839; WBPaper00037950; WBPaper00048988; 1 more
- C50D2.2: WBPaper00006525 | enriched, WBPaper00030839; WBPaper00048988; WBPaper00062103
- C50D2.6: enriched, WBPaper00030839; WBPaper00042548; WBPaper00048988; 1 more
- C50E3.6: enriched, WBPaper00030839; WBPaper00031532; WBPaper00048988; 1 more
- C54D10.5: enriched, WBPaper00030839; WBPaper00031532; WBPaper00037950; 3 more
- C54E4.1: enriched, WBPaper00030839; WBPaper00031532; WBPaper00037950; 1 more
- C54G4.5: enriched, WBPaper00030839; WBPaper00031532; WBPaper00037950; 2 more
- C56G2.4: enriched, WBPaper00030839; WBPaper00031532; WBPaper00037950; 3 more
- cab-1: enriched, WBPaper00030839; WBPaper00031532; WBPaper00037950; 3 more
- cah-1: enriched, WBPaper00030839; WBPaper00031532; WBPaper00037950; 2 more | partial, WBPaper00040634
- cah-2: enriched, WBPaper00030839; WBPaper00031532; WBPaper00037950; 3 more | partial, WBPaper00040634
- cah-3: WBPaper00038260 | enriched, WBPaper00030839; WBPaper00031532; WBPaper00048988 | partial, WBPaper00040634
- cah-4: WBPaper00040634 | partial, WBPaper00040634
- cah-5: enriched, WBPaper00030839 | partial, WBPaper00040634
- cah-6: enriched, WBPaper00030839; WBPaper00037950; WBPaper00048988; 1 more
- cal-2: enriched, WBPaper00030839; WBPaper00031532; WBPaper00042548; 2 more
- cal-4: enriched, WBPaper00030839; WBPaper00031532; WBPaper00037950; 3 more
- calf-1: WBPaper00035163 | enriched, WBPaper00030839; WBPaper00031532; WBPaper00037950; 2 more
- cam-1: WBPaper00053172 | enriched, WBPaper00031532
- capa-1: enriched, WBPaper00030839; WBPaper00037950; WBPaper00048988; 1 more | partial, WBPaper00032490
- car-1: WBPaper00059203
- cas-1: WBPaper00041203
- casy-1 (Calsyntenin C-terminal domain-containing protein;Secreted calsyntenin-1): WBPaper00006525 | enriched, WBPaper00030839; WBPaper00031532; WBPaper00037950; 2 more | partial, WBPaper00031647
- cat-6: enriched, WBPaper00030839; WBPaper00031532; WBPaper00042548; 2 more
- catp-8: WBPaper00061583
- cav-1: WBPaper00054796 | enriched, WBPaper00030839; WBPaper00031532 | partial, WBPaper00030848
- cbpl-1: WBPaper00006525; WBPaper00038444
- cca-1 (Voltage-dependent T-type calcium channel subunit alpha): enriched, WBPaper00048988; WBPaper00062103 | partial, WBPaper00028592
- ccb-1: enriched, WBPaper00030839; WBPaper00037950; WBPaper00048988; 1 more | partial, WBPaper00040141
- ccb-2: enriched, WBPaper00030839; WBPaper00042548; WBPaper00048988; 1 more
- cccp-1: WBPaper00045066 | enriched, WBPaper00030839; WBPaper00031532; WBPaper00037950; 1 more
- ccdc-149: WBPaper00030839 | enriched, WBPaper00030839; WBPaper00031532; WBPaper00037950; 2 more
- ccep-290: enriched, WBPaper00030839; WBPaper00037950; WBPaper00048988; 1 more
- ccpp-1: WBPaper00040278 | enriched, WBPaper00030839
- cct-1: WBPaper00002985 | enriched, WBPaper00031532
- cdk-8: WBPaper00042082
- cdka-1: enriched, WBPaper00030839; WBPaper00031532; WBPaper00042548; 2 more
- cdkl-1 (Cyclin-dependent kinase-like 1;cyclin-dependent kinase): enriched, WBPaper00030839; WBPaper00031532; WBPaper00037950; 2 more
- cdkr-3 (CDK5RAP3 protein homolog): WBPaper00042074
- cebp-1 (CCAAT/enhancer-binding protein homolog 1): WBPaper00050514 | enriched, WBPaper00062103
- ceh-14: WBPaper00004435 | enriched, WBPaper00030839; WBPaper00048988; WBPaper00062103
- ceh-18: enriched, WBPaper00030839; WBPaper00031532; WBPaper00042548; 1 more
- ceh-2: WBPaper00005973
- ceh-22: partial, WBPaper00005167
- ceh-23: enriched, WBPaper00037950; WBPaper00062103 | partial, WBPaper00039825
- ceh-24: enriched, WBPaper00030839; WBPaper00031532; WBPaper00037950; 2 more
- ceh-30: partial, WBPaper00031298
- ceh-32: enriched, WBPaper00030839; WBPaper00031532; WBPaper00048988; 1 more
- ceh-37: WBPaper00046864
- ceh-38: WBPaper00041419 | partial, WBPaper00030829
- ceh-44: enriched, WBPaper00030839; WBPaper00031532; WBPaper00037950; 1 more
- ceh-48: WBPaper00006525 | enriched, WBPaper00030839; WBPaper00031532; WBPaper00037950; 2 more
- ceh-6: enriched, WBPaper00030839; WBPaper00031532; WBPaper00048988; 1 more
- ceh-62: enriched, WBPaper00048988; WBPaper00062103 | partial, WBPaper00005281
- ceh-88: WBPaper00006525 | enriched, WBPaper00048988; WBPaper00062103
- ceph-41: enriched, WBPaper00030839; WBPaper00031532; WBPaper00042548; 1 more
- cest-19: enriched, WBPaper00031532; WBPaper00037950; WBPaper00042548; 2 more
- cest-26: enriched, WBPaper00030839; WBPaper00031532; WBPaper00048988; 1 more
- cfi-1: enriched, WBPaper00048988; WBPaper00062103 | partial, WBPaper00030829
- cfz-2: enriched, WBPaper00030839; WBPaper00031532; WBPaper00042548; 2 more
- cgh-1: WBPaper00059203
- cha-1: enriched, WBPaper00030839; WBPaper00031532; WBPaper00048988; 1 more
- chdh-1: WBPaper00064696
- chdp-1: enriched, WBPaper00030839; WBPaper00031532; WBPaper00048988 | partial, WBPaper00029109
- che-11: enriched, WBPaper00030839; WBPaper00031532; WBPaper00037950; 2 more
- che-12: enriched, WBPaper00030839; WBPaper00031532; WBPaper00037950; 2 more
- che-2: enriched, WBPaper00030839; WBPaper00031532; WBPaper00037950; 2 more
- che-3: enriched, WBPaper00030839; WBPaper00031532; WBPaper00037950; 2 more
- che-7: enriched, WBPaper00030839; WBPaper00031532; WBPaper00037950; 3 more
- chhy-1 (Chondroitin hydrolase): enriched, WBPaper00030839; WBPaper00031532; WBPaper00037950; 1 more
- chn-1: partial, WBPaper00024334
- cho-1: enriched, WBPaper00030839; WBPaper00031532; WBPaper00037950; 2 more
- cic-1: WBPaper00042082
- cka-2: enriched, WBPaper00030839; WBPaper00031532; WBPaper00048988; 1 more
- ckr-1: WBPaper00062494 | enriched, WBPaper00030839; WBPaper00031532; WBPaper00037950; 2 more
- cla-1: enriched, WBPaper00030839; WBPaper00031532; WBPaper00037950; 3 more | partial, WBPaper00053377
- cle-1: enriched, WBPaper00030839; WBPaper00031532; WBPaper00037950; 2 more
- clec-194: enriched, WBPaper00030839; WBPaper00031532; WBPaper00037950; 1 more
- clec-42: partial, WBPaper00026629
- clh-2: enriched, WBPaper00030839; WBPaper00042548; WBPaper00048988; 1 more
- clh-6: WBPaper00004423
- clip-1: enriched, WBPaper00030839; WBPaper00031532; WBPaper00037950; 2 more
- clp-1: WBPaper00040962 | enriched, WBPaper00030839
- clp-4 (Calpain clp-4): WBPaper00040962 | enriched, WBPaper00030839; WBPaper00031532; WBPaper00048988; 1 more
- clp-7: WBPaper00040962
- clr-1: WBPaper00051396 | partial, WBPaper00049343
- cls-3: WBPaper00002318 | enriched, WBPaper00030839; WBPaper00031532; WBPaper00048988; 1 more
- cmd-1: enriched, WBPaper00030839; WBPaper00031532; WBPaper00042548; 1 more
- cmk-1: WBPaper00006525; WBPaper00005563; WBPaper00054879 | enriched, WBPaper00030839; WBPaper00031532; WBPaper00037950; 2 more
- cnb-1: enriched, WBPaper00030839; WBPaper00031532; WBPaper00048988; 1 more
- cng-2: enriched, WBPaper00030839; WBPaper00031532; WBPaper00042548; 1 more
- cnnm-1: WBPaper00050045
- cnnm-3: WBPaper00050045 | enriched, WBPaper00030839; WBPaper00031532; WBPaper00042548; 2 more
- cnx-1: WBPaper00006525; WBPaper00031857; WBPaper00054777
- col-89: WBPaper00046170
- col-99: WBPaper00049004
- coq-8: WBPaper00027036
- cpd-2: enriched, WBPaper00030839; WBPaper00031532; WBPaper00048988; 1 more
- cpna-4: enriched, WBPaper00030839; WBPaper00031532; WBPaper00037950; 2 more
- cpna-5: WBPaper00005281 | enriched, WBPaper00030839; WBPaper00031532; WBPaper00048988; 1 more
- cpx-1: enriched, WBPaper00030839; WBPaper00031532; WBPaper00037950; 2 more | partial, WBPaper00037987
- cpx-2: enriched, WBPaper00037950; WBPaper00048988; WBPaper00062103 | partial, WBPaper00037987
- crh-1: WBPaper00005563 | enriched, WBPaper00062103
- cri-2: partial, WBPaper00031003
- crld-1 (Protein disulfide isomerase crld-1): WBPaper00055605 | enriched, WBPaper00030839
- crt-1: partial, WBPaper00004880
- ctbp-1: enriched, WBPaper00030839; WBPaper00031532; WBPaper00048988; 1 more
- ctdh-1: enriched, WBPaper00030839; WBPaper00031532; WBPaper00037950; 2 more
- ctl-3: WBPaper00006515
- ctn-1: enriched, WBPaper00030839; WBPaper00031532; WBPaper00048988; 1 more | partial, WBPaper00036762
- cua-1: WBPaper00050460
- cul-1: enriched, WBPaper00030839 | partial, WBPaper00029221
- cutl-15: enriched, WBPaper00030839; WBPaper00031532; WBPaper00037950; 3 more
- cutl-19: enriched, WBPaper00030839; WBPaper00031532; WBPaper00037950; 1 more
- cutl-26: enriched, WBPaper00030839; WBPaper00031532; WBPaper00048988; 1 more
- cwp-4: enriched, WBPaper00030839; WBPaper00031532; WBPaper00037950; 1 more
- cyp-36A1: WBPaper00054872 | enriched, WBPaper00062103
- cysl-1: WBPaper00059566 | enriched, WBPaper00030839; WBPaper00062103
- D1079.1: enriched, WBPaper00030839; WBPaper00031532; WBPaper00037950; 1 more
- D2007.2: enriched, WBPaper00030839; WBPaper00031532; WBPaper00048988; 1 more
- D2023.3: enriched, WBPaper00030839; WBPaper00031532; WBPaper00037950; 2 more
- D2085.7: enriched, WBPaper00030839; WBPaper00037950; WBPaper00042548; 1 more
- daf-11: enriched, WBPaper00030839; WBPaper00031532; WBPaper00037950; 1 more
- daf-14: enriched, WBPaper00030839; WBPaper00031532; WBPaper00037950; 2 more
- daf-16: WBPaper00002914; WBPaper00045403; WBPaper00060118; 1 more | enriched, WBPaper00042548 | partial, WBPaper00005025; WBPaper00027062
- daf-18: WBPaper00061699 | partial, WBPaper00026795
- daf-19: WBPaper00042139; WBPaper00042262 | enriched, WBPaper00030839; WBPaper00048988; WBPaper00062103 | partial, WBPaper00032252
- daf-2: WBPaper00059335; WBPaper00064632 | enriched, WBPaper00062103
- daf-22: WBPaper00052972
- daf-28: enriched, WBPaper00030839; WBPaper00031532; WBPaper00037950; 3 more
- daf-31: WBPaper00045886
- daf-36: partial, WBPaper00027186
- daf-38: enriched, WBPaper00030839; WBPaper00031532; WBPaper00037950; 3 more
- daf-7: WBPaper00050499 | enriched, WBPaper00030839; WBPaper00037950; WBPaper00048988; 1 more
- dat-1 (Sodium-dependent dopamine transporter): enriched, WBPaper00030839; WBPaper00031532; WBPaper00037950; 2 more
- dcap-1: WBPaper00059203
- dcp-66: partial, WBPaper00028592
- dcr-1 (Death-promoting deoxyribonuclease): WBPaper00041520
- dct-1: WBPaper00046671 | enriched, WBPaper00030839; WBPaper00062103
- dct-15: enriched, WBPaper00030839; WBPaper00031532; WBPaper00037950; 2 more
- ddl-2: partial, WBPaper00040689
- ddn-2: enriched, WBPaper00030839; WBPaper00031532; WBPaper00037950; 1 more
- ddx-17: WBPaper00046432
- deg-1: enriched, WBPaper00030839; WBPaper00037950; WBPaper00048988; 1 more
- deg-3: enriched, WBPaper00030839; WBPaper00031532; WBPaper00037950; 3 more
- degt-1: enriched, WBPaper00030839; WBPaper00031532; WBPaper00037950; 2 more
- del-1: enriched, WBPaper00030839; WBPaper00031532; WBPaper00042548; 2 more
- del-2 (DEgenerin Like): enriched, WBPaper00037950; WBPaper00048988; WBPaper00062103 | partial, WBPaper00030829
- del-3: enriched, WBPaper00037950; WBPaper00062103 | partial, WBPaper00030829
- del-4: enriched, WBPaper00030839; WBPaper00037950; WBPaper00062103 | partial, WBPaper00030829
- des-2: enriched, WBPaper00030839; WBPaper00031532; WBPaper00037950; 2 more
- dgk-1: WBPaper00006525; WBPaper00003697 | enriched, WBPaper00037950; WBPaper00048988; WBPaper00062103
- dgk-3: enriched, WBPaper00030839; WBPaper00031532; WBPaper00037950; 2 more
- dgs-1: enriched, WBPaper00030839; WBPaper00037950; WBPaper00042548; 1 more
- DH11.5: enriched, WBPaper00030839; WBPaper00031532; WBPaper00037950; 3 more
- dhhc-2: enriched, WBPaper00030839; WBPaper00031532; WBPaper00042548; 1 more
- dhrr-1: enriched, WBPaper00030839; WBPaper00031532; WBPaper00048988; 1 more
- dhs-17: enriched, WBPaper00030839; WBPaper00031532; WBPaper00037950; 2 more
- die-1: WBPaper00044621
- din-1: enriched, WBPaper00048988; WBPaper00062103 | partial, WBPaper00024451 | uncertain, WBPaper00005281
- dkf-2: enriched, WBPaper00030839; WBPaper00062103 | partial, WBPaper00033117
- dlc-2: WBPaper00039784
- dlg-1: uncertain, WBPaper00004765
- dli-1: enriched, WBPaper00030839 | uncertain, WBPaper00039784
- dlk-1 (Mitogen-activated protein kinase kinase kinase dlk-1): WBPaper00024955 | enriched, WBPaper00062103
- dmsr-1: enriched, WBPaper00030839; WBPaper00031532; WBPaper00037950; 3 more
- dmsr-4: enriched, WBPaper00030839; WBPaper00031532; WBPaper00037950; 3 more
- dmsr-5: enriched, WBPaper00030839; WBPaper00031532; WBPaper00037950; 2 more
- dmsr-7: enriched, WBPaper00030839; WBPaper00031532; WBPaper00037950; 3 more
- dmsr-8: enriched, WBPaper00030839; WBPaper00042548; WBPaper00048988; 1 more
- dnj-1: WBPaper00050506 | enriched, WBPaper00031532
- dnj-11: enriched, WBPaper00037950 | partial, WBPaper00029055
- dnpp-1: WBPaper00042055 | enriched, WBPaper00030839
- dop-1: WBPaper00049635 | enriched, WBPaper00030839; WBPaper00031532; WBPaper00037950; 2 more
- dop-2: enriched, WBPaper00030839; WBPaper00031532; WBPaper00037950; 3 more
- dop-3: enriched, WBPaper00042548; WBPaper00048988; WBPaper00062103 | partial, WBPaper00030829
- dop-5: enriched, WBPaper00030839; WBPaper00031532; WBPaper00037950; 3 more | partial, WBPaper00030829
- dpy-18: partial, WBPaper00046085
- dpy-23: WBPaper00004187 | enriched, WBPaper00031532; WBPaper00048988
- dre-1: WBPaper00006525 | enriched, WBPaper00042548; WBPaper00048988
- drl-1: partial, WBPaper00045036
- drn-1: enriched, WBPaper00030839; WBPaper00037950; WBPaper00048988; 1 more
- droe-4 (dietary restriction over expressed): enriched, WBPaper00030839; WBPaper00031532; WBPaper00042548; 2 more
- dsh-1: partial, WBPaper00040178
- dyb-1: WBPaper00004614 | enriched, WBPaper00030839; WBPaper00048988; WBPaper00062103
- dyf-11: enriched, WBPaper00030839; WBPaper00031532; WBPaper00037950; 2 more
- dyf-18: enriched, WBPaper00030839; WBPaper00031532; WBPaper00037950; 1 more
- dyf-19: enriched, WBPaper00030839; WBPaper00031532; WBPaper00037950; 2 more
- dyf-3: WBPaper00006525 | enriched, WBPaper00030839; WBPaper00031532; WBPaper00062103
- dyf-5: WBPaper00006525 | enriched, WBPaper00030839; WBPaper00031532; WBPaper00037950; 3 more
- dyf-7: WBPaper00056081 | enriched, WBPaper00030839
- dylt-2: enriched, WBPaper00030839; WBPaper00031532; WBPaper00037950; 1 more
- dyn-1: WBPaper00006525 | enriched, WBPaper00048988; WBPaper00062103

Identifier: WBbt:0003679
Parent terms: is a Cell; part of nervous system
Child terms with annotated genes: lateral ganglion right neuron (5088); lateral ganglion left neuron (5092); interneuron (9551); GABAergic neuron (3216); retrovesicular ganglion neuron (2519); motor neuron (6222); pharyngeal neuron (4512); preanal ganglion neuron (2248); sensory neuron (11440); dopaminergic neuron (2354); head neuron (8982); somatic neuron (8047); tail neuron (4345); ciliated neuron (9344); AUA (525); CAN (672); glutamatergic neuron (1147); serotonergic neuron (4185); cholinergic neuron (5027)
